Organism: Sus scrofa
Source: Gene Ontology annotations
Aspect: molecular function
Evidence codes: IBA biological aspect of ancestor; IEA electronic annotation

Genes annotated directly (1):
- SLC17A5 (solute carrier family 17 member 5): enables, IBA; IEA

GO term: sialic acid transmembrane transporter activity
Enables the transfer of sialic acid from one side of a membrane to the other.
Identifier: GO:0015136
Parent terms: is a carbohydrate derivative transmembrane transporter activity
